Hydrocephalus
Homo sapiens, Enrichr library Rare Diseases GeneRIF Gene Lists

Set type: genes associated with a disease
Resource: https://www.ncbi.nlm.nih.gov/gene/about-generif

Genes (149):
- ACTB (actin beta)
- ACTG1 (actin gamma 1)
- ADORA1 (adenosine A1 receptor)
- ADORA2A (adenosine A2a receptor)
- AGER (advanced glycosylation end-product specific receptor)
- AIFM1 (apoptosis inducing factor mitochondria associated 1)
- AKT3 (AKT serine/threonine kinase 3)
- AP1S2 (adaptor related protein complex 1 subunit sigma 2)
- APC (APC regulator of Wnt signaling pathway)
- APOE (apolipoprotein E)
- APP (amyloid beta precursor protein)
- AVP (arginine vasopressin)
- BBS4 (Bardet-Biedl syndrome 4)
- BBS7 (Bardet-Biedl syndrome 7)
- BMI1 (BMI1 proto-oncogene, polycomb ring finger)
- BMP4 (bone morphogenetic protein 4)
- BRAF (B-Raf proto-oncogene, serine/threonine kinase)
- CC2D2A (coiled-coil and C2 domain containing 2A)
- CCDC22 (CCC complex scaffolding subunit CCDC22)
- CCDC28B (coiled-coil domain containing 28B)
- CCDC88C (coiled-coil and HOOK domain protein 88C)
- CCL2 (C-C motif chemokine ligand 2)
- CCND2 (cyclin D2)
- CCNO (cyclin O)
- CEP120 (centrosomal protein 120)
- CEP55 (centrosomal protein 55)
- CEP83 (centrosomal protein 83)
- COL4A1 (collagen type IV alpha 1 chain)
- COL4A2 (collagen type IV alpha 2 chain)
- CPT2 (carnitine palmitoyltransferase 2)
- CRB2 (crumbs cell polarity complex component 2)
- CRH (corticotropin releasing hormone)
- CRP (C-reactive protein)
- CRPPA (CDP-L-ribitol pyrophosphorylase A)
- CSPG4 (chondroitin sulfate proteoglycan 4)
- CUL4B (cullin 4B)
- DCDC2 (doublecortin domain containing 2)
- DICER1 (dicer 1, ribonuclease III)
- DNAAF3 (dynein axonemal assembly factor 3)
- ECE1 (endothelin converting enzyme 1)
- EML1 (EMAP like 1)
- ENG (endoglin)
- ERF (ETS2 repressor factor)
- F7 (coagulation factor VII)
- FANCB (FA complementation group B)
- FGFR3 (fibroblast growth factor receptor 3)
- FLNA (filamin A)
- FLVCR2 (FLVCR choline and putative heme transporter 2)
- FOXC1 (forkhead box C1)
- FZD3 (frizzled class receptor 3)
- GFAP (glial fibrillary acidic protein)
- GJB2 (gap junction protein beta 2)
- GPSM2 (G protein signaling modulator 2)
- GSN (gelsolin)
- H3-4 (H3.4 histone, cluster member)
- HAP1 (huntingtin associated protein 1)
- HBEGF (heparin binding EGF like growth factor)
- HCRT (hypocretin neuropeptide precursor)
- HMOX1 (heme oxygenase 1)
- HRAS (HRas proto-oncogene, GTPase)
- HTT (huntingtin)
- HYDIN (HYDIN axonemal central pair apparatus protein)
- IDUA (alpha-L-iduronidase)
- IGF1 (insulin like growth factor 1)
- IL17A (interleukin 17A)
- IL23A (interleukin 23 subunit alpha)
- IL6 (interleukin 6)
- ITPR1 (inositol 1,4,5-trisphosphate receptor type 1)
- KIAA0586 (KIAA0586)
- KIDINS220 (kinase D interacting substrate 220)
- KIF7 (kinesin family member 7)
- KRAS (KRas proto-oncogene, GTPase)
- KRIT1 (KRIT1 ankyrin repeat containing)
- L1CAM (L1 cell adhesion molecule)
- LAMC1 (laminin subunit gamma 1)
- LRG1 (leucine rich alpha-2-glycoprotein 1)
- MAPT (microtubule associated protein tau)
- MECP2 (methyl-CpG binding protein 2)
- MIR4274 (microRNA 4274)
- MMP9 (matrix metallopeptidase 9)
- MPDZ (multiple PDZ domain crumbs cell polarity complex component)
- MTHFR (methylenetetrahydrofolate reductase)
- MYD88 (MYD88 innate immune signal transduction adaptor)
- NEK8 (NIMA related kinase 8)
- NF1 (neurofibromin 1)
- NFIA (nuclear factor I A)
- NHERF1 (NHERF family PDZ scaffold protein 1)
- NID1 (nidogen 1)
- NLRP3 (NLR family pyrin domain containing 3)
- NME7 (NME/NM23 family member 7)
- NOTCH1 (notch receptor 1)
- NPHS2 (NPHS2 stomatin family member, podocin)
- OFD1 (OFD1 centriole and centriolar satellite protein)
- P2RX7 (purinergic receptor P2X 7)
- P4HB (prolyl 4-hydroxylase subunit beta)
- PAX3 (paired box 3)
- PCM1 (pericentriolar material 1)
- PIK3CA (phosphatidylinositol-4,5-bisphosphate 3-kinase catalytic subunit alpha)
- PIK3CG (phosphatidylinositol-4,5-bisphosphate 3-kinase catalytic subunit gamma)
- PIK3R2 (phosphoinositide-3-kinase regulatory subunit 2)
- PITX2 (paired like homeodomain 2)
- PLAT (plasminogen activator, tissue type)
- PLG (plasminogen)
- POMGNT2 (protein O-linked mannose N-acetylglucosaminyltransferase 2 (beta 1,4-))
- POMT2 (protein O-mannosyltransferase 2)
- PPP1CB (protein phosphatase 1 catalytic subunit beta)
- PPP2R5D (protein phosphatase 2 regulatory subunit B'delta)
- PRKAA1 (protein kinase AMP-activated catalytic subunit alpha 1)
- PROC (protein C, inactivator of coagulation factors Va and VIIIa)
- PTBP1 (polypyrimidine tract binding protein 1)
- PTEN (phosphatase and tensin homolog)
- PTPRQ (protein tyrosine phosphatase receptor type Q)
- RAB23 (RAB23, member RAS oncogene family)
- RAF1 (Raf-1 proto-oncogene, serine/threonine kinase)
- RELN (reelin)
- RND3 (Rho family GTPase 3)
- SEC24D (SEC24 homolog D, COPII component)
- SERPINA12 (serpin family A member 12)
- SFMBT1 (Scm like with four mbt domains 1)
- SHH (sonic hedgehog signaling molecule)
- SIL1 (SIL1 nucleotide exchange factor)
- SLC2A9 (solute carrier family 2 member 9)
- SLC41A1 (solute carrier family 41 member 1)
- SLIT2 (slit guidance ligand 2)
- SNAP25 (synaptosome associated protein 25)
- SNCA (synuclein alpha)
- SPAST (spastin)
- TF (transferrin)
- TGFB1 (transforming growth factor beta 1)
- TGFB2 (transforming growth factor beta 2)
- TLR2 (toll like receptor 2)
- TLR4 (toll like receptor 4)
- TNC (tenascin C)
- TNF (tumor necrosis factor)
- TP53 (tumor protein p53)
- TP73 (tumor protein p73)
- TTC21B (tetratricopeptide repeat domain 21B)
- TTR (transthyretin)
- TUBA1A (tubulin alpha 1a)
- UCHL1 (ubiquitin C-terminal hydrolase L1)
- VEGFA (vascular endothelial growth factor A)
- WASHC5 (WASH complex subunit 5)
- WDR62 (WD repeat domain 62)
- WDR81 (WD repeat domain 81)
- WT1 (WT1 transcription factor)
- ZIC1 (Zic family zinc finger 1)
- ZIC2 (Zic family zinc finger 2)
- ZIC4 (Zic family zinc finger 4)
- ZIC5 (Zic family zinc finger 5)
